Organism: Danio rerio
Source: Alliance of Genome Resources disease annotations
Evidence codes: IEA electronic annotation

Associated genes (4):
- abch1 (ATP-binding cassette, sub-family H, member 1): implicated via orthology, IEA based on osy (Dme)
- ercc2 (ERCC excision repair 2, TFIIH core complex helicase subunit): implicated via orthology, IEA based on ERCC2 (Hsa)
- krt18a.2 (keratin 18a, tandem duplicate 2): implicated via orthology, IEA based on KRT10 (Hsa)
- lmnl3 (lamin L3): implicated via orthology, IEA based on KRT10 (Hsa)

Further genes annotated to more specific terms (25):
- abca12 (ATP binding cassette subfamily A member 12)
- abhd4 (abhydrolase domain containing 4, N-acyl phospholipase B)
- cers3a (ceramide synthase 3a)
- cers3b (ceramide synthase 3b)
- cyp4f3 (cytochrome P450 family 4 subfamily F member 3)
- gba1 (glucosylceramidase beta 1)
- nipal4 (NIPA like domain containing 4)
- nsdhl (NAD(P) dependent 3-beta-hydroxysteroid dehydrogenase NSDHL)
- piga (phosphatidylinositol glycan anchor biosynthesis, class A)
- pnpla1 (patatin-like phospholipase domain containing 1)
- pnpla3 (patatin-like phospholipase domain containing 3)
- prss60.1 (serine protease 60.1)
- si:dkey-17e16.9 (si:dkey-17e16.9)
- st14a (ST14 transmembrane serine protease matriptase a)
- st14b (ST14 transmembrane serine protease matriptase b)
- sult2st1 (sulfotransferase family 2, cytosolic sulfotransferase 1)
- sult2st2 (sulfotransferase family 2, cytosolic sulfotransferase 2)
- sult2st3 (sulfotransferase family 2, cytosolic sulfotransferase 3)
- tgm1 (transglutaminase 1, K polypeptide)
- tgm1l2 (transglutaminase 1 like 2)
- tgm1l3 (transglutaminase 1 like 3)
- tgm1l4 (transglutaminase 1 like 4)
- tgm1l5 (transglutaminase 1 like 5)
- tgm1l6 (transglutaminase 1-like 6)
- zgc:152891 (zgc:152891)

Disease: autosomal recessive congenital ichthyosis
An ichthyosis that is characterized by autosomal recessive inheritance and abnormal skin scaling over the whole body due to a defect in keratinization.
Identifier: DOID:0060655
Synonyms: alligator skin; ARCI; congenital ichthyosiform erythroderma; congenital ichthyosiform erythroderma, dry type; congenital ichthyosiform erythrodermas; congenital ichthyosiform erythroderma, wet type
Parent terms: is a autosomal recessive disease; is a physical disorder; is a ichthyosis; is a Genetic Skin Diseases
Child terms with annotated genes: Netherton syndrome (1); Chanarin-Dorfman syndrome (2); autosomal recessive congenital ichthyosis 1 (9); autosomal recessive congenital ichthyosis 2 (2); autosomal recessive congenital ichthyosis 3 (2); autosomal recessive congenital ichthyosis 4A (1); autosomal recessive congenital ichthyosis 4B (3); autosomal recessive congenital ichthyosis 5 (1); autosomal recessive congenital ichthyosis 6 (1); autosomal recessive congenital ichthyosis 9 (2); autosomal recessive congenital ichthyosis 10 (1); autosomal recessive congenital ichthyosis 11 (2); autosomal recessive congenital ichthyosis 14 (3); CHILD syndrome (1)
